# CBLL1 human tf ARCHS4 coexpression

Organism: Homo sapiens
Source: Enrichr library ARCHS4 TFs Coexp
Set type: genes whose expression correlates most with the named gene across public RNA-seq samples
Resource: http://amp.pharm.mssm.edu/archs4

Genes (299):
HSPA8P5 ZNF586 AMD1 MIOS C12orf42 GPC5 RBM7 ILKAP SIRPG LAP3P2 PSPC1 HNRNPC GON7 MBNL1 S100G AC118758.1 TPTE2 PTPN7 DDX39A ROPN1B ST8SIA6 RP11-744K17.8 RP11-606P2.1 RP11-24M17.3 BTBD1
ARHGAP19 SLC71A1 TRAV19 CIMIP6 STK4 PROX2 PIM1 RP11-178D12.2 TCP10L3 MTND4P14 RAB27A PNRC2 ANKRD31 RNF138 IKZF1 SLBP THRB ATP5F1AP1 LSM12P1 HNRNPK OLFM5P KTI12 PSMC1P1 DAZAP2 NAA50
AC079807.3 SMN2 C9orf78 HSPA8P9 POLR2K PRDM15 SEC24B RP11-174O3.3 RLF RASA2 CD28 SMG1P2 OR7E66P POLE3 PRUNE1P1 PRKCQ ATXN7 NDUFS5P1 SLC12A6 COG2 BNIP1 RP11-403I13.10 HMGN2P27 CYTIP TAF9B
RP3-399J4.4 NUP153 DLD HMBS MORC3 HDDC3 ASB7 USP7 SETSIP ZBED6 ACTR3 CD69 RUNX2 CEBPZ RP11-311B14.1 ARHGDIB RP11-708L7.9 SEL1L2 WAPL CRLF3 ASB10 ANTXRLP1 NRAS NCOR1P1 HNRNPR
SMIM15 CCT8 RP11-321E2.2 KIT EOLA2 ATP6AP1L PIP4K2A NOP58 GFI1B SLC9B2 NRBF2 PGPEP1L AC241377.1 TMEM268 VN1R1 POC5 HERC6 PPP3CC COPB2 RP11-1084A12.1 SH2D2A CLEC2D RAP1B ZNF408 PHB1P8
PSMD10 MTMR9 STK17B TTC23L RP11-173G21.1 PRSS46P NECAP2 GLULP4 RP11-325E14.5 UPRT NFKBIA OFD1P6Y SUPT20H RRAS2 CNBP SDHAP2 EYA4 TRAC LATS1 MFAP1P1 CDC123 ZNF267 OFCC1 AC005336.5 EIF3FP3
MTCO3P11 AC024560.3 IFNG RP11-693N9.2 PRR14L INTS9 ZNF317 MED26 TMEM210 OR9N1P FECH WDR36 CIDEB WBP11 RP11-586K12.13 CHIA CGGBP1 MCM9 RFWD3 FAM197Y3 AC091493.1 RP11-697N18.1 NUP88 BCLAF1 NUP214
RBM15 CH17-125A10.1 RP11-471B18.1 HNRNPCP8 RP11-274B21.3 OVCA2 ZBTB33 ABT1 CASP8 SCAF8 RSL1D1 PPIAP2 RP11-5P22.1 COG6 RP11-1217F2.22 CHRM5 OXNAD1 TSNAX DNAJC9 HTR3A RPS4XP21 PCIF1 CYP7B1 CD5 TIPRL
DDI2 ZNF546 UROD HSP90AB1 HCCS AL022067.1 API5 AC007875.2 RP11-792A8.3 GSTCD RP13-401N8.3 PTPRC FAM197Y8 ZBTB21 SHQ1 GATA1 CBL TMPRSS11GP FAM117A DUSP18 USP10 VN1R51P ADAM6 TNFSF8 UTP14A
BORCS5 MTMR6 HNRNPF ITK RP3-341D10.1 SETD2 AC080125.1 RIF1 RPSAP18 STRADB PMAIP1 IGLV5-52 CNOT8 NARS1 DAP3P2 PARS2 MSL3 FAM53A RP11-236P24.1 AC245100.1 JKAMP ZKSCAN8 TFDP1 VN1R85P SLAMF9
TRAV13-2 OR2AT4 TRGV10 CD3E RHAG CD40LG RP11-423F24.3 UCHL5 ITGA4 OGA FITM2 TBC1D23 ZBTB9 PARP4P2 AURKC SUZ12 WDR33 KCNH5 PTPN2 PSME3 CYCSP34 SLC30A3 AFTPH POLR3DP1 PRKCH
PPIAL4F HOXB2 LYAR HCG4P11 RP11-40A7.2 NUP62 ARHGAP15 IMPDH1P6 RASSF5 NOLC1 LINC03124 DUSP11 RP11-137N23.1 USP42 FASLG ANP32A RP4-718P11.1 ZNF101 RP11-462B18.3 CCDC117 AC125634.1 ATP5MC2P3 KRT40 RP11-15B24.5
